Disease: fetomaternal alloimmune thrombocytopenia 2
Species: Homo sapiens
Database: GenCC gene-disease validity submissions
Identifier: MONDO:0980724

Genes (1):
- ITGA2B (integrin subunit alpha 2b): strong (autosomal dominant, PanelApp Australia) PMID:1638023 PMID:8282784
